# paralyzed arrested elongation two fold WBPhenotype:0000053

Organism: Caenorhabditis elegans
Source: WormEnrichr library RNAi Phenotypes WormBase 2018
Set type: genes associated with a phenotype

Genes (11):
- cpna-1 (Copine family protein 1)
- etr-1 (RRM domain-containing protein)
- pat-2 (Integrin alpha pat-2)
- pat-3 (Integrin beta pat-3)
- pat-4 (Integrin-linked protein kinase homolog pat-4)
- pat-6 (Paralyzed arrest at two-fold protein 6)
- pat-9 (C2H2-type domain-containing protein;Zinc finger protein pat-9)
- rtfo-1 (RNA polymerase-associated protein RTF1 homolog)
- ttr-6 (Transthyretin-like family protein)
- unc-52 (Basement membrane proteoglycan;Basement membrane-specific heparan sulfate proteoglycan core protein;Ig-like domain-containing protein)
- unc-97 (LIM domain-containing protein unc-97)
